pigment metabolic process involved in pigmentation (GO:0043474)
Mus musculus, miEAA, GO Annotations indirect mature

microRNAs (2):
mmu-miR-466l-3p, mmu-miR-686
